GO term: retinal cone cell development
Species: Sus scrofa
Database: Gene Ontology annotations
Description: Development of a cone cell, one of the sensory cells in the eye that reacts to the presence of light. Cone cells contain the photopigment iodopsin or cyanopsin and are responsible for photopic (daylight) vision.
Identifier: GO:0046549
Parent terms: is a eye photoreceptor cell development; part of retinal cone cell differentiation
Aspect: biological process
Evidence codes: IEA electronic annotation

Genes annotated directly (2):
- CRB2 (crumbs cell polarity complex component 2): involved in, IEA
- RP1: involved in, IEA
